Organism: Rattus norvegicus
Source: Gene Ontology annotations
Aspect: biological process
Evidence codes: IBA biological aspect of ancestor; IDA direct assay; IEA electronic annotation; ISO sequence orthology

Genes annotated directly (16):
- Chsy1 (chondroitin sulfate synthase 1): acts upstream of or within, ISO
- Sult1c2a (sulfotransferase family 1C member 2A): acts upstream of or within, ISO | involved in, IDA PMID:10872834; IBA; ISO
- Sult1b1 (sulfotransferase family 1B member 1): acts upstream of or within, ISO | involved in, IDA PMID:8530477; IBA; ISO
- Sult1e1 (sulfotransferase family 1E member 1): acts upstream of or within, ISO | involved in, IEA; ISO
- Sult1a1 (sulfotransferase family 1A member 1): acts upstream of or within, ISO | involved in, IDA PMID:15849721; IBA; ISO
- LOC134480324 (sulfotransferase 1C2A-like): acts upstream of or within, ISO | involved in, IDA PMID:10872834; IBA; ISO
- Ext2 (exostosin glycosyltransferase 2): acts upstream of or within positive effect, ISO
- Hs3st3b1 (heparan sulfate-glucosamine 3-sulfotransferase 3B1): acts upstream of or within, ISO
- LOC120093086 (sulfotransferase 1C2-like): involved in, IDA PMID:10872834; IBA
- Hs3st3a1 (heparan sulfate-glucosamine 3-sulfotransferase 3A1): acts upstream of or within, ISO
- LOC134480322 (sulfotransferase 1C2A-like): acts upstream of or within, ISO | involved in, IDA PMID:10872834; IBA; ISO
- Gal3st2 (galactose-3-O-sulfotransferase 2): acts upstream of or within, ISO | involved in, ISO
- Sult2a1 (sulfotransferase family 2A member 1): acts upstream of or within, ISO | involved in, IDA PMID:16099924; IBA; ISO
- Ext1 (exostosin glycosyltransferase 1): acts upstream of or within, ISO | acts upstream of or within negative effect, ISO
- Sult1c2al1 (sulfotransferase family 1C member 2A like 1): acts upstream of or within, ISO | involved in, IDA PMID:10872834; IBA; ISO
- Sult1c2 (sulfotransferase family 1C member 2): involved in, IDA PMID:10872834; IBA

Genes annotated directly: involved in, IBA (11):
- LOC120099768 (sulfotransferase 2A1-like)
- LOC134485278 (alcohol sulfotransferase-like)
- Sult1c3 (sulfotransferase family 1C member 3)
- Sult1d1 (sulfotransferase family 1D, member 1)
- Sult2a2 (sulfotransferase family 2A, dehydroepiandrosterone (DHEA)-preferring, member 2)
- Sult2a6 (sulfotransferase family 2A, dehydroepiandrosterone (DHEA)-preferring, member 6)
- Sult2b1 (sulfotransferase family 2B member 1)
- Sult4a1 (sulfotransferase family 4A, member 1)
- Sult5a1 (sulfotransferase family 5A, member 1)
- Sult6b1 (sulfotransferase family 6B member 1)
- Sult6b2 (sulfotransferase family 6B, member 2)

Further genes annotated to more specific terms (1):
Tpst2

GO term: sulfation
The addition of a sulfate group to a molecule.
Identifier: GO:0051923
Synonyms: sulfonation; sulfur addition; sulphation; sulphur addition
Parent terms: is a sulfur compound metabolic process
Child terms with annotated genes: protein sulfation (1)
